Organism: Homo sapiens
Source: ChEA3 tissue library, innate immunity
Content: genes co-expressed with the factor in samples of this tissue

Co-expressed genes (300):
ACP2, MADD, ATP6V1H, CSTB, GALNS, TMBIM1, CDK18, SLC15A3, SLC49A3, ACO1, ATP6AP1, AKR1B1, GALNT6, PHLDA3, FTH1, BCAP31, CTSD, CYSTM1, NAGLU, NUCB1, GM2A, GBA1, SMPD1, AIFM2, PGAP6,
PPDPF, APOE, PCK2, CAPG, CD63, CTSL, NEU1, MPND, CLPTM1, AP5B1, TBC1D2, CYP27A1, CLCN7, G6PD, TCIRG1, ATOSB, WIPI1, APOC1, CYB5R3, RP11-309L24.4, TMEM63A, GSTO1, C5AR1, PC, GLA,
GSS, AMFR, ACP5, DEXI, CTSZ, TOM1L2, GRINA, CD81, LILRB4, ACADS, NCEH1, WBP2, PGD, CLDN23, PLD3, BRI3, NECTIN4, KCP, UBTD1, ANO10, SLC31A1, TDP2, MGST3, GUSB, MGLL,
FTL, NRBP1, EPHX1, EPAS1, IPO13, ATP6V1D, SLC8B1, CD68, PEX14, GNPTG, ACOT2, PNKD, VPS18, EMILIN1, HEBP1, TMEM127, PILRA, ATP6V0C, HES2, MEP1A, GGA1, CD82, HM13, PLD1, GAA,
ALDH3B1, PDXK, GPX4, CDIPT, RNPEP, PEPD, CD151, SLC4A2, F11R, PLEKHM1, ADCY3, ILRUN, ABCC3, PHAF1, ARHGEF34P, LGALS3, PLXND1, SLC29A3, SH3BP5, TPRG1L, ATOX1, RAB5IF, TMEM38B, PRDX1, HK3,
SDSL, VWA5A, FAH, HSD3B7, CTSB, S100A11, RMDN3, SERPINB6, DLST, COL8A2, LRP10, FBXW5, SESN2, TESK1, OSGIN2, MPDU1, ACOT4, LYSET, ADCK2, SPNS1, RP11-96C23.11, ABCD1, CTSH, SIRPA, CYB5A,
PLEKHM2, MAPK13, TP53I3, PDCD6IP, TALDO1, NMT2, SLC27A4, VAT1, ITGAX, CCNQ, LFNG, OSCAR, CPM, FUCA2, KIF1C, INF2, MLPH, TMEM114, TM4SF19-DYNLT2B, ARHGEF5, SMPD2, TMEM138, NTAN1, ABHD4, CNNM4,
SNX10, BBLN, MOSPD1, ANXA2, ARAP1, CEBPB, MGAT1, MVP, SDF4, EMC3, MARCHF2, BTD, ADIPOR1, BLOC1S2, CAPNS1, UXS1, CPTP, TXNDC11, LIMK1, TRPV2, ATP6V0D2, DDRGK1, MAP7D1, SLC66A1, TOM1,
MGAT4B, ARSD, RFNG, ASPHD1, CYGB, MRAS, SRXN1, AMZ1, CTAGE4, PRXL2B, VPS37C, SULT1C2, PAPLN, C3, PTPMT1, GPR108, BMS1P3, TRIM47, PSEN2, IL18, HTATIP2, MFSD12, PLA2G7, SLC39A13, EMC10,
SLC68A1, ARSA, USF2, RNF13, ACOT13, SEPHS2, HEXB, VAC14, STEAP3, ATP6V0B, GRN, CHCHD10, RP11-81A22.5, GAK, ABCC1, PTGR1, SLC7A7, SLC4A11, CORO2A, SLC39A11, SLC6A6, FLII, PDE8A, NRP2, RAB13,
HEXA, MMP24OS, SLC52A2, SIL1, SQOR, CYBA, OPLAH, LAMP1, ATP6V1E1, ZBTB47, GAL, SLC26A11, ACTR1A, TMEM115, FGR, COLGALT1, NRIP3, PPP1R37, CIRSR, ZNF438, KIAA0930, EMILIN2, SLC31A2, NOP10, CXCL16,
NACC1, LMF2, KLHL6, KEL, RNF126P1, FAM120AOS, ATP6V0E1, CD59, POR, ATP6V1B2, DGAT1, GAS2L1, FERMT3, PINK1, MAPKAP1, OGDH, FKBP15, GPR137, PRCD, SLC11A1, LLNLR-271C9.1, RP11-295K3.1, DENND2D, ANPEP, RAPGEF3

Transcription factor: NR1H3 (nuclear receptor subfamily 1 group H member 3)
